Compound: MLS000536924
Species: Homo sapiens
Database: Probes & Drugs

Targets (6):
- ALOX15B (arachidonate 15-lipoxygenase type B): inhibitor; biochemical pActivity 5.6; cellular pActivity 6.22
- HPGD (15-hydroxyprostaglandin dehydrogenase): biochemical pActivity 4.7
- ALDH1A1 (aldehyde dehydrogenase 1 family member A1): biochemical pActivity 4.8
- MEN1 (menin 1): biochemical pActivity 4.5
- KMT2A (lysine methyltransferase 2A): biochemical pActivity 4.5
- FTL (ferritin light chain): biochemical pActivity 4.65
